response to cholecystokinin (GO:0061847)
Rattus norvegicus, miEAA, GO Annotations indirect mature

microRNAs (1):
rno-miR-199a-5p
